Organism: Homo sapiens
Source: miEAA, miRPathDB GO Biological process mature

microRNAs (23):
- hsa-let-7b-5p
- hsa-miR-101-3p
- hsa-miR-1181
- hsa-miR-125a-5p
- hsa-miR-127-3p
- hsa-miR-138-5p
- hsa-miR-140-5p
- hsa-miR-145-5p
- hsa-miR-146a-5p
- hsa-miR-18a-5p
- hsa-miR-199a-5p
- hsa-miR-199b-5p
- hsa-miR-206
- hsa-miR-27a-3p
- hsa-miR-34a-5p
- hsa-miR-34c-5p
- hsa-miR-424-5p
- hsa-miR-452-5p
- hsa-miR-497-5p
- hsa-miR-607
- hsa-miR-624-3p
- hsa-miR-6789-5p
- hsa-miR-9-5p

microRNA set: somatic stem cell population maintenance
